blood vessel endothelium
Homo sapiens, TISSUES (Jensen lab), knowledge channel; confidence from 1 to 5

Identifier: BTO:0000766
Parent terms: part of blood vessel
Child terms with annotated genes: endothelial cell (115); capillary endothelium (1)
Aspect: BrendaTissueOBO

Genes annotated directly: confidence 4, UniProtKB-RC (116):
ABI1, ACE, ADAMTS1, ADD2, AKAP12, ANGPT2, ANXA2, APOL2, APOL3, ARL1, ARL4A, ATP7A, ATRIP, BMAL2, CCN2, CD109, CDC5L, CDCA8, CDH5, CFLAR, CHST1, CHST2, COX7A2, CSGALNACT2, CXCR3,
DGKE, DGKZ, DOCK5, ECE1, ECSCR, EIF3M, EMCN, ERN1, ESM1, FADD, FBXO9, FGD6, FIBP, FLNB, FN1, FOCAD, FOSL1, FOSL2, GATA2, GNS, GP1BA, HERC6, HERPUD1, HHIP, ICAM2,
IDS, IFITM3, IL33, IRAK2, ITGA2, JAG1, JAM2, KCNIP2, KIF20A, LAMC1, LIPG, MED6, MMRN1, MYLK, NDOR1, NDRG1, NDST1, NOD1, OTOGL, P4HA3, PDE4D, PDSS1, PLTP, PLXDC1, POGLUT2,
POLI, PPP3CC, PROCR, PTGS2, PTX3, RANBP1, RASD2, RIPK1, RIPK2, RORA, RPL5, S1PR1, SCARF1, SCD5, SCFD2, SELE, SKIL, SLC13A4, SMAD7, SNN, STYX, TACC2, TBC1D8, TBXA2R, TGM2,
THBS1, TMEM204, TNFAIP1, TNFAIP2, TNFRSF25, TXNDC17, UBAC1, VCAM1, VCL, VWF, WDR26, ZNF211, ZNF419, ZNF580, ZNF71, ZRANB1
